# Nuclear-transcribed mRNA Catabolic Process (GO:0000956)

Organism: Homo sapiens
Source: Enrichr library GO Biological Process 2026
Set type: genes annotated to a Gene Ontology biological process
Resource: http://www.geneontology.org/

Genes (105):
PELO, TESK1, SKIC8, CNOT8, CNOT7, XRN2, SAMD4A, UPF2, ZFP36L1, EXOSC6, CNOT1, CNOT4, ANGEL2, DCP2, TENT2, ZC3H12A, NCBP2, TUT7, CNOT6L, EDC3, SMG9, LSM5, TUT4, EXOSC8, SMG7,
GSPT1, SMG5, CNOT6, RNPS1, HBS1L, LSM6, PATL1, MAGOH, SAMD4B, EXOSC4, EXOSC3, LSM7, RBM8A, ZFP36L2, SMG1, NBAS, SKIC3, UPF3A, UPF3B, NBDY, DCP1B, DIS3L2, TENT4B, RC3H2, EIF3E,
N4BP2, LSM1, POLR2G, PNLDC1, CNOT11, EXOSC2, LSM4, DXO, DHX34, UPF1, THRAP3, TUT1, LSM2, EXOSC9, EXOSC5, LSM3, CNOT2, XRN1, PARN, DDX5, EXOSC7, SMG8, DCP1A, MAGOHB, MTPAP,
PYM1, PABPN1L, PNRC2, NCBP1, PAN2, CNOT9, DIS3, RC3H1, CSDE1, SMG6, PAN3, EXOSC10, ATM, CNOT12, CTIF, EIF4A3, EDC4, MRTO4, AGO1, PATL2, SKIC2, ANGEL1, CNOT3, ZFP36, PDE12,
NT5C3B, ERI1, DCPS, CNOT10, DDX6
